Gene list: NAD biosynthetic process
Species: Homo sapiens
Database: Harmonizome dataset GO Biological Process Annotations 2023
Description: The chemical reactions and pathways resulting in the formation of nicotinamide adenine dinucleotide, a coenzyme present in most living cells and derived from the B vitamin nicotinic acid; biosynthesis may be of either the oxidized form, NAD, or the reduced form, NADH. (Gene Ontology, GO_0009435)
Link: http://amigo.geneontology.org/amigo/term/GO_0009435
Set type: biological process
Association: gene-biological process associations from curated gene annotations
Measurement: association by literature curation

Genes (18):
- KYNU (kynureninase)
- PARP9 (poly(ADP-ribose) polymerase family member 9)
- NADSYN1 (NAD synthetase 1)
- NUDT12 (nudix hydrolase 12)
- NAPRT (nicotinate phosphoribosyltransferase)
- HAAO (3-hydroxyanthranilate 3,4-dioxygenase)
- QPRT (quinolinate phosphoribosyltransferase)
- NMNAT1 (nicotinamide nucleotide adenylyltransferase 1)
- NAXD (NAD(P)HX dehydratase)
- NMNAT2 (nicotinamide nucleotide adenylyltransferase 2)
- NNMT (nicotinamide N-methyltransferase)
- PTGIS (prostaglandin I2 synthase)
- SLC22A13 (solute carrier family 22 member 13)
- NMNAT3 (nicotinamide nucleotide adenylyltransferase 3)
- NAMPT (nicotinamide phosphoribosyltransferase)
- PARP10 (poly(ADP-ribose) polymerase family member 10)
- SLC5A8 (solute carrier family 5 member 8)
- PARP16 (poly(ADP-ribose) polymerase family member 16)
